Organism: Mus musculus
Source: Alliance of Genome Resources curated wild-type expression
Aspect: anatomical structure
Further genes annotated only to more specific terms: 515

Genes expressed here (45):
- Atf1 (activating transcription factor 1): (TS20, immunohistochemistry) PMID:29445242; (TS22, immunohistochemistry) PMID:29445242
- Axin2 (axin 2): (TS19, RNA in situ) PMID:25190800; (TS20, knock-in reporter) PMID:21806977
- Bambi (BMP and activin membrane-bound inhibitor): (TS20, RNA in situ) PMID:17164417
- Bmp2 (bone morphogenetic protein 2): (TS21, RNA in situ) PMID:8651889
- Bmp4 (bone morphogenetic protein 4): (TS20, RNA in situ) PMID:18572160
- Ccn2 (cellular communication network factor 2): (TS26, RNA in situ) PMID:12712324
- Cdh2 (cadherin 2): (TS20, RNA in situ) PMID:34722506
- Col6a1 (collagen, type VI, alpha 1): (TS21, immunohistochemistry) PMID:8853993
- Ctnnb1 (catenin beta 1): (TS20, immunohistochemistry) PMID:8950514
- Cxcl14 (C-X-C motif chemokine ligand 14): (TS20, RNA in situ) PMID:34722506
- Dpp6 (dipeptidylpeptidase 6): (TS19, RNA in situ) PMID:20817268
- Dusp10 (dual specificity phosphatase 10): (TS20, immunohistochemistry) PMID:29445242
- Fgf4 (fibroblast growth factor 4): (TS20, immunohistochemistry) PMID:28806497; (TS22, immunohistochemistry) PMID:28806497
- Fgfr2 (fibroblast growth factor receptor 2): (TS21, RNA in situ) PMID:17693063
- Foxf1 (forkhead box F1): (TS20, knock-in reporter) PMID:12711542
- Frzb (frizzled-related protein): (TS19, RNA in situ) PMID:10415363
- Fzd3 (frizzled class receptor 3): (TS19, RNA in situ) PMID:10415363
- Fzd4 (frizzled class receptor 4): (TS19, RNA in situ) PMID:10415363
- Gbx2 (gastrulation brain homeobox 2): (TS19, RNA in situ) PMID:8601031
- Gfra2 (glial cell line derived neurotrophic factor family receptor alpha 2): (TS20, RNA in situ) PMID:34722506
- Gli1 (GLI-Kruppel family member GLI1): (TS23, RNA in situ) PMID:34353359
- Grem1 (gremlin 1, DAN family BMP antagonist): (TS20, RNA in situ) PMID:17164417
- Has2 (hyaluronan synthase 2): (TS23, RNA in situ) PMID:27289075; (TS19, RNA in situ) PMID:27289075; 3 more
- Hgf (hepatocyte growth factor): (TS19, immunohistochemistry) PMID:11836782
- Hic1 (hypermethylated in cancer 1): (TS20, knock-in reporter) PMID:21309068
- Hmga2 (high mobility group AT-hook 2): (TS20, immunohistochemistry) PMID:30654938; (TS21, immunohistochemistry) PMID:30654938
- Hoxa2 (homeobox A2): (TS20, immunohistochemistry) PMID:10789828
- Hspg2 (perlecan (heparan sulfate proteoglycan 2)): (TS19, immunohistochemistry) PMID:23722005; (TS20, RNA in situ) PMID:15928325; 1 more
- Itgb1 (integrin beta 1 (fibronectin receptor beta)): (TS19, immunohistochemistry) PMID:23722005
- Klk4 (kallikrein related-peptidase 4 (prostase, enamel matrix, prostate)): (TS20, RNA in situ) PMID:34722506
- Lef1 (lymphoid enhancer binding factor 1): (TS20, RNA in situ) PMID:7958926
- Lhx8 (LIM homeobox protein 8): (TS19, RNA in situ) PMID:25190800
- Mdk (midkine): (TS20, immunohistochemistry) PMID:7698992
- Myod1 (myogenic differentiation 1): (TS20, RNA in situ) PMID:26969076
- Nbl1 (NBL1, DAN family BMP antagonist): (TS20, RNA in situ) PMID:17164417
- Pitx1 (paired-like homeodomain transcription factor 1): (TS19, RNA in situ) PMID:10625557
- Pou5f1 (POU domain, class 5, transcription factor 1): (TS19, immunohistochemistry) PMID:22159899
- Ptch2 (patched 2): (TS22, immunohistochemistry) PMID:34979374; (TS22, RNA in situ) PMID:34979374; 1 more
- Runx2 (runt related transcription factor 2): (TS19, RNA in situ) PMID:11969258
- Sf3b4 (splicing factor 3b, subunit 4): (TS20, RNA in situ) PMID:31900962
- Sox2 (SRY (sex determining region Y)-box 2): (TS20, RNA in situ) PMID:23462476
- Tgfb2 (transforming growth factor, beta 2): (TS19, immunohistochemistry) PMID:19109099; (TS20, immunohistochemistry) PMID:19109099
- Tgfbi (transforming growth factor, beta induced): (TS20, RNA in situ) PMID:10913330
- Wnt2 (WNT family member 2): (TS20, RNA in situ) PMID:19598129
- Zfp618 (zinc finger protein 618): (TS20, RNA in situ) PMID:34722506

Structure: oral region mesenchyme
Identifier: EMAPA:35618
Parent terms: is a alimentary system mesenchyme; part of oral region
Child terms with annotated genes: mandibular process mesenchyme (103); maxillary process mesenchyme (64); palatal shelf mesenchyme (212); primary palate mesenchyme (33); mandible mesenchyme (26); palate mesenchyme (27); salivary gland mesenchyme (43); jaw mesenchyme (305); jaw primordium mesenchyme (59); palatal rugae mesenchyme (16); hard palate palatal rugae mesenchyme (19)
